Disabling Disease
Homo sapiens, Harmonizome dataset DisGeNET Gene-Disease Associations

Link: https://www.disgenet.org/browser/0/1/0/C0596452
Set type: disease
Association: gene-disease associations curated from genetic association studies
Measurement: genetic association by data aggregation from genome-wide association and other genetic association studies

Genes (9):
- HLA-DQB2 (major histocompatibility complex, class II, DQ beta 2)
- GNAO1 (G protein subunit alpha o1)
- TTR (transthyretin)
- GABPA (GA binding protein transcription factor subunit alpha)
- HLA-DQB1 (major histocompatibility complex, class II, DQ beta 1)
- NOTCH3 (notch receptor 3)
- PLG (plasminogen)
- NFE2L2 (NFE2 like bZIP transcription factor 2)
- HCRT (hypocretin neuropeptide precursor)
